# PI(18:0/18:3(9Z,12Z,15Z))

Organism: Homo sapiens
Source: Harmonizome dataset HMDB Metabolites of Enzymes
Set type: metabolite
Association: protein-metabolite associations by manual literature curation
Measurement: association by literature curation

Genes (80):
- ACAP1 (ArfGAP with coiled-coil, ankyrin repeat and PH domains 1)
- ASAP1 (ArfGAP with SH3 domain, ankyrin repeat and PH domain 1)
- ATP10A (ATPase phospholipid transporting 10A (putative))
- ATP10B (ATPase phospholipid transporting 10B (putative))
- ATP10D (ATPase phospholipid transporting 10D (putative))
- ATP11A (ATPase phospholipid transporting 11A)
- ATP11B (ATPase phospholipid transporting 11B (putative))
- ATP11C (ATPase phospholipid transporting 11C (ATP11C blood group))
- ATP8A1 (ATPase phospholipid transporting 8A1)
- ATP8A2 (ATPase phospholipid transporting 8A2)
- ATP8B1 (ATPase phospholipid transporting 8B1)
- ATP8B2 (ATPase phospholipid transporting 8B2)
- ATP8B3 (ATPase phospholipid transporting 8B3)
- ATP8B4 (ATPase phospholipid transporting 8B4 (putative))
- ATP9A (ATPase phospholipid transporting 9A)
- CAVIN2 (caveolae associated protein 2)
- INPP5D (inositol polyphosphate-5-phosphatase D)
- INPPL1 (inositol polyphosphate phosphatase like 1)
- PIGA (phosphatidylinositol glycan anchor biosynthesis class A)
- PIGB (phosphatidylinositol glycan anchor biosynthesis class B)
- PIGC (phosphatidylinositol glycan anchor biosynthesis class C)
- PIGF (phosphatidylinositol glycan anchor biosynthesis class F)
- PIGG (phosphatidylinositol glycan anchor biosynthesis class G (EMM blood group))
- PIGH (phosphatidylinositol glycan anchor biosynthesis class H)
- PIGL (phosphatidylinositol glycan anchor biosynthesis class L)
- PIGM (phosphatidylinositol glycan anchor biosynthesis class M)
- PIGN (phosphatidylinositol glycan anchor biosynthesis class N)
- PIGO (phosphatidylinositol glycan anchor biosynthesis class O)
- PIGQ (phosphatidylinositol glycan anchor biosynthesis class Q)
- PIGS (phosphatidylinositol glycan anchor biosynthesis class S)
- PIGT (phosphatidylinositol glycan anchor biosynthesis class T)
- PIGU (phosphatidylinositol glycan anchor biosynthesis class U)
- PIGV (phosphatidylinositol glycan anchor biosynthesis class V)
- PIGW (phosphatidylinositol glycan anchor biosynthesis class W)
- PIGX (phosphatidylinositol glycan anchor biosynthesis class X)
- PIGY (phosphatidylinositol glycan anchor biosynthesis class Y)
- PIGZ (phosphatidylinositol glycan anchor biosynthesis class Z (Gwada blood group))
- PIK3C3 (phosphatidylinositol 3-kinase catalytic subunit type 3)
- PIK3CA (phosphatidylinositol-4,5-bisphosphate 3-kinase catalytic subunit alpha)
- PIK3CB (phosphatidylinositol-4,5-bisphosphate 3-kinase catalytic subunit beta)
- PIK3CD (phosphatidylinositol-4,5-bisphosphate 3-kinase catalytic subunit delta)
- PIK3CG (phosphatidylinositol-4,5-bisphosphate 3-kinase catalytic subunit gamma)
- PIP4P1 (phosphatidylinositol-4,5-bisphosphate 4-phosphatase 1)
- PIP4P2 (phosphatidylinositol-4,5-bisphosphate 4-phosphatase 2)
- PISD (phosphatidylserine decarboxylase)
- PITPNA (phosphatidylinositol transfer protein alpha)
- PITPNB (phosphatidylinositol transfer protein beta)
- PITPNC1 (phosphatidylinositol transfer protein cytoplasmic 1)
- PITPNM1 (phosphatidylinositol transfer protein membrane associated 1)
- PITPNM2 (phosphatidylinositol transfer protein membrane associated 2)
- PITPNM3 (PITPNM family member 3)
- PLA1A (phospholipase A1 member A)
- PLCB1 (phospholipase C beta 1)
- PLCB2 (phospholipase C beta 2)
- PLCB3 (phospholipase C beta 3)
- PLCB4 (phospholipase C beta 4)
- PLCD1 (phospholipase C delta 1)
- PLCD3 (phospholipase C delta 3)
- PLCD4 (phospholipase C delta 4)
- PLCE1 (phospholipase C epsilon 1)
- PLCG1 (phospholipase C gamma 1)
- PLCG2 (phospholipase C gamma 2)
- PLCH1 (phospholipase C eta 1)
- PLCH2 (phospholipase C eta 2)
- PLCXD1 (phosphatidylinositol specific phospholipase C X domain containing 1)
- PLCXD2 (phosphatidylinositol specific phospholipase C X domain containing 2)
- PLCXD3 (phosphatidylinositol specific phospholipase C X domain containing 3)
- PLCZ1 (phospholipase C zeta 1)
- PLEKHA8 (pleckstrin homology domain containing A8)
- PLSCR1 (phospholipid scramblase 1)
- PLSCR2 (phospholipid scramblase 2)
- PLSCR3 (phospholipid scramblase 3)
- PLSCR4 (phospholipid scramblase 4)
- PLSCR5 (phospholipid scramblase family member 5)
- PLTP (phospholipid transfer protein)
- PREX1 (phosphatidylinositol-3,4,5-trisphosphate dependent Rac exchange factor 1)
- PTDSS1 (phosphatidylserine synthase 1)
- PTDSS2 (phosphatidylserine synthase 2)
- PTEN (phosphatase and tensin homolog)
- TPTE2 (transmembrane phosphoinositide 3-phosphatase and tensin homolog 2)

Link: http://www.hmdb.ca/metabolites/HMDB09811
